# knl-3

Organism: Caenorhabditis elegans
Source: WormEnrichr library PPI Hubs BioGRID 2018
Set type: interaction partners of the named gene

Genes (12):
- atn-1 (Alpha-actinin, sarcomeric)
- hcp-4 (HoloCentric chromosome binding Protein)
- him-10 (Kinetochore protein Nuf2 homolog)
- kbp-2 (Mediator of RNA polymerase II transcription subunit 21)
- kbp-3 (Kinetochore-binding protein 3)
- kbp-4 (KNL (kinetochore null) Binding Protein)
- kbp-5 (KNL (kinetochore null) Binding Protein)
- knl-1 (Outer kinetochore KNL1 complex subunit knl-1)
- knl-3 (Kinetochore NuLl)
- mis-12 (uncharacterized protein)
- ndc-80 (Kinetochore protein ndc-80)
- nova-1 (K Homology domain-containing protein;KH domain-containing protein)
